Organism: Homo sapiens
Source: Enrichr library Rummagene transcription factors
Set type: gene sets mined from supplementary tables of open-access papers
Resource: https://rummagene.com/

Genes (481):
PGR, MBD2, HIC2, BDP1, MAFB, PAX5, JMJD6, MAZ, AR, TLX2, RAD21, TBXT, CIITA, CIC, TCF4, SMAD1, OSR2, SETDB1, SNAI1, EWSR1, KDM5A, PML, REL, BTAF1, ZBTB17,
SUMO1, SP7, MITF, NRF1, ZFX, POU2F1, KAT8, ASCL2, ZBTB33, ZNF219, FOXO3, FLI1, CDK7, LMNB1, HOXA1, DDX5, PLAG1, STAT5A, THAP11, ZKSCAN3, NR4A3, JUN, GATA4, GLI2, CREBBP,
TEF, ELL2, NR2C2, SOX14, TFCP2, MEF2C, PBX1, MYOD1, GLI1, HNF4A, GLIS3, POLR3A, E2F1, NR4A2, MAF, CDX2, POU5F1, YBX2, CTCF, SMARCA4, NR2F2, TCF3, EOMES, RBPJ, ELF3,
REST, TFDP3, HIVEP2, GTF2B, YY1, NPAS2, GATA3, MECP2, TBX5, MYB, GATA6, FOXO6, SP1, TAF3, KLF4, PAX3, KMT2A, BCL6B, IL6, BACH1, HDAC2, MAFA, ARID3A, SNAI3, SMAD3,
NR2F6, KLF8, RAC3, RB1, E2F8, ELF2, ZNF143, PRDM4, SP9, HEY1, CBX3, NKX2-1, ELK3, STAT4, LYL1, NANOGP8, RFX5, SOHLH2, E2F4, FOXA2, BRD7, BCOR, STAT5B, COMMD3-BMI1, SIN3A,
MRE11, MAX, CTCFL, KDM1A, FUBP1, GTF3C2, ICE2, EZH1, TTF2, IRF4, MESP1, SP2, CEBPA, NEUROG3, SP8, NFATC2, ELF5, ZKSCAN1, BACH2, NFKB1, JUND, TFAP2E, ZIC3, SF1, ETS1,
GATA1, ZBED6, HLTF, HOXA9, SALL4, KLF3, FOS, PCGF2, NFYA, KAT2B, KLF15, TAF1, HNF4G, RUNX2, ZNF280D, DMRT1, BHLHE40, ZBTB18, CDK9, SMARCC2, NFIC, TGIF1, TWIST1, SOX17, EBF1,
NHLH2, MTA3, SPI1, LHX2, SMAD4, NR5A1, SOX4, SUMO2, TFAP4, ELF1, TLX1, STAT2, TBP, ARID2, CAMTA2, PHF8, NR1H4, PKNOX2, GMEB1, HOXA6, TFAP2A, PURA, FOXA1, USF2, NCOR2,
BARX2, GLYR1, MEIS1, TAL1, STAT6, RFX3, E2F7, XBP1, HIC1, SREBF1, ERG, ESRRG, TP63, RFX1, REPIN1, RBL2, ATF4, HEYL, PRDM1, TOP1, ZNF250, THRA, NFE2, SOX2, GMEB2,
HSF1, KLF11, CREB3L3, ZHX1, ETV4, KDM4A, SPDEF, IRF2, EGR4, PRKDC, SUPT20H, NR5A2, TBL1Y, ZNF263, MYF6, ARNT, BCL6, TEAD4, ESR1, TRIM24, MAFF, CBX4, PPARA, NR1H3, GATA2,
SIX5, HOXB9, TEAD2, FOXC2, NR1H2, SNAI2, GLIS2, RARG, NFYB, ZNF148, PPARGC1A, TOPORS, FIGLA, PATZ1, RUNX1T1, FOXK1, IRF9, ORC1, CCDC169-SOHLH2, ARRB1, RORC, IRF5, ZIC1, ZBTB14, ESRRB,
TRIM63, SREBF2, MZF1, EED, ESRRA, RREB1, EPOP, SP3, SMC3, MXI1, STAT3, TFAP2D, CDK8, TFAP2C, STAG1, CASP8AP2, HOXA10, PPARD, FOSL1, EGR1, ZKSCAN4, ZBTB4, KDM5B, HES2, MLXIPL,
RUNX3, ZC3H8, ETS2, BMAL1, ZNF76, IRF3, VEZF1, TRIM28, KLF6, POLR2A, NFYC, NHLH1, SOX10, CBX1, RBCK1, E2F2, ESR2, HAND2, MTF1, ZBTB3, BRCA1, RXRG, NR6A1, EZH2, MAFK,
PLAGL1, KLF16, TBX2, GTF2I, GUCY2D, RXRA, ZNF384, FOXP1, NEUROD1, NCOR1, NR4A1, CREB1, BCL3, FOXN3, CENPA, TEAD1, EP300, ZEB1, NOTCH1, ENO1, MYH11, TFAP2B, VDR, BHLHE41, POU5F1B,
ATF1, SAP30, HESX1, GABPA, FOXM1, TCFL5, NR3C1, LMO2, INSM1, LEF1, TBL1X, TTF1, RUNX1, TP53, ERMAP, HIF1A, USF1, E2F6, DNMT1, NFIX, BMAL2, ZNF524, RELA, CLOCK, IRF1,
SUZ12, FOXP4, IKZF4, KAT5, ZNF282, NFATC1, FEV, RARA, GFI1B, ZNF281, TCF7L2, TAF1L, ATF3, SMARCB1, ATOH7, THAP1, KLF5, TFDP1, NFE2L2, FOXG1, PPARG, BMI1, YBX1, RARB, ZNF274,
UBTF, RFX2, BRD4, ETV5, ASCL1, THRB, TP73, DEAF1, NR0B1, IKZF1, HES7, ZIC5, SMC1A, BRD2, PIAS1, ATF5, ZNF740, CTBP2, OVOL1, RORA, STAT1, TGIF2LX, CREB3L2, RCOR1, HCFC1,
ZBTB7A, HAND1, EHF, KLF1, SRC, NANOGP1, NR2F1, TGIF2LY, FOXH1, CBFB, KLF9, RNF2, CEBPB, HEY2, BRF1, OTX2, SP4, ZBTB7B, KLF7, PAX6, HES1, MYOG, RELB, ZNF711, SMAD2,
ID2, TBL1XR1, IRX4, SRF, BRD3, MEIS2, ZFP42, ATOH8, PBX3, CNOT3, CHD1, NPAT, NANOG, SPIB, NFAT5, GTF3A, BCL11A, TCF21, SP5, IRF8, MED1, E2F3, EPAS1, TERF2, NR1D1,
ATF2, HDAC3, ZNF202, TCF12, BPTF, GTF2IRD1

Set: PMC7604341-Table 4.XLSX-Predicted TFs In MIR143 peak-ZNF384 ZNF384
Study: PMC7604341
